# HOXA10 (homeobox A10)

Organism: Homo sapiens
Source: ChEA3 tissue library, cervix
Content: genes co-expressed with the factor in samples of this tissue

Co-expressed genes (300):
ZFTA, AC010091.1, CCDC85A, PABPC5, TMEM26, SLC1A7, NXF4, DPT, LDB2, HOXA9, DDIT4L, STON1-GTF2A1L, CBR3, ARHGEF25, RAI2, SSPN, RP11-248C1.3, PODN, PEG3, GOLGA8VP, CACNA1C, ORAI3, RP11-815J4.6, PRKG1, ATE1OSP,
NEFL, HOXA6, ABCB4, GCOM1, CCDC181, TRIL, SYT9, RASGRF2, KCNJ8, ASXL3, CYP2U1, LGR5, ZNF32, FAM228A, RP11-903H12.5, CLVS2, SCN3A, ERMAP, THSD7A, GDF7, TTLL1, IQSEC3, CPO, KCNE2, PINK1,
OR2C3, PPIEL, RNASE4, HMGB3P20, CDK3, SNRK, CHL1, LMOD1, SBSN, BBOF1, FAM90A26, MRGPRF, SERGEF, LARP6, IGSF22, PTCHD3P1, ADCY4, FSTL5, ADGRL3, HLA-H, DAAM2, PGM5, ARSL, GOLM2, FTCD,
FER1L6, LAMA2, ZNF423, AMD1P1, OVCA2, HOXA11, AC010547.9, ACTA2, HSD17B6, YPEL3, ZNF137P, MLEC, XXBAC-BPG181B23.6, RP11-456N14.6, ZCCHC18, APOD, PRICKLE2, GLUD2, RP4-631H13.6, RP11-748H22.1, ZFP90, TMEM200C, TMEM229A, DIRC3, ZCCHC12,
RP3-465N24.5, SELENON, CD27, EVX1, DES, ERLEC1P1, UPP2, RP4-777O23.3, RP11-551L14.8, MTURN, CILP, IQUB, TBC1D14, WFIKKN2, RPL23AP49, KIZ, LRRC37A6P, CLSTN2, SVIL2P, C1QTNF9B, RIMBP2, OR2A9P, GPR146, BAALC, BTNL10P,
SNRPCP3, OS9, THBS4, OR10AB1P, TNNI3K, HSD3B1, DPYS, FXYD6, RP11-632K20.2, UNC119B, SPON1, CELF6, TEX26, C1QTNF3-AMACR, PTPRD, HSD3BP5, REP15, RP6-24A23.6, SMAD1, RP11-301M17.1, AF001550.9, ALX3, ENPP7P10, NRN1L, ZNF275,
PLAC9, LIAT1, RP11-266K4.1, SHC3, IFITM4P, RP11-136C24.3, RP13-33H18.1, RP11-611L7.2, NUPR2, RASA4DP, RP11-89K11.1, LINC02881, CDRT15, WEE2, SMIM10L2B, ADH1A, ISL1, ST6GALNAC6, TSTD3P, LINC03124, ACTG2, CD177, FIGNL2, CA3, MIPEPP3,
ESRRAP2, TSPEAR, KRTAP5-11, AC213203.1, TRIM26BP, RP11-894J14.5, RP11-795F19.5, FAM90A2P, RP11-611O2.3, RP11-453E17.3, ACSM5, MARCHF8, ANKFN1, RP11-50E11.2, NTF3, UBE2Q2P16, RP11-1280N14.3, RP11-307N16.6, NT5C1B, AC144568.4, RP11-119D9.4, RP13-726E6.2, BRD3OS, C6orf47, RAB3A,
GLUD1P2, CTD-2313N18.7, BMP8A, SEC16B, FAM86HP, RP11-23J9.6, ACSM1, TMEM61, PGBD4P3, TPTE2P1, PLP1, CDX1, GUCY2C, TPBGL, SUGT1P1, RPTN, H3-7, FGF14, HSD3BP4, ZP3RP, RPL23AP1, FOXN3, RP11-17M15.2, AC018804.6, GPAA1P1,
KRTAP5-2, FAM86FP, KCNK4, RP11-77K12.5, DEFB109D, RP11-522B15.6, RP11-182J1.14, RP11-96C23.11, XYLT1, SLC24A3, MRPS31P4, ANKRD20A9P, RPL13, RP11-141C7.2, OR5BA1P, RP11-343C2.9, PFN1P6, RP11-1277A3.2, ADAMTS19, GS1-259H13.13, CCL27, AC055876.1, AC092835.2, ERICH6, ZNF729,
RP11-81A22.5, OR7E101P, AC090958.5, RP11-506K19.1, FAM90A24, SNX18P26, TMEM132B, RP11-211N8.3, GOLGA8M, RP11-123K3.4, YTHDF3, C5orf67, GASK1A, RP11-119J18.1, LAMP5, AP003419.11, AC108938.5, AC093724.2, RIOX1, RP11-369J21.13, OR2A1, TRIOBP, LA16C-306E5.2, OR8T1P, APBA1,
SMURF2P1, RP11-848P1.9, CAPN3, RP11-885B4.2, HMGN2P15, GRM5, RPSAP41, AC012501.3, ADH1C, GLYATL1P2, CTB-16J4.1, GXYLT1P4, RP11-553K23.2, PPP1R2P4, CALCB, C3orf80, RP11-73B2.6, STAB2, FREM1, RP11-382B18.5, RP11-231C14.6, RP11-113C12.4, ILK, RP13-210D15.4, VPS11
